microRNA set: regulation of axon regeneration (GO:0048679)
Species: Rattus norvegicus
Database: miEAA, GO Annotations indirect mature

microRNAs (12):
rno-miR-132-3p, rno-miR-135a-5p, rno-miR-144-3p, rno-miR-146a-5p, rno-miR-146b-5p, rno-miR-21-3p, rno-miR-21-5p, rno-miR-212-3p, rno-miR-216a-5p, rno-miR-26a-5p, rno-miR-26b-5p, rno-miR-351-5p
